Organism: Homo sapiens
Source: DisGeNET, curated associations
Class: Disease or Syndrome

Associated genes (4):
- KRT16 (keratin 16): score 0.95; CTD, GENOMICS_ENGLAND, UNIPROT; 12 papers
- KRT6A (keratin 6A): score 0.53; CTD, GENOMICS_ENGLAND; 1 papers
- KRT6B (keratin 6B): score 0.30; CTD; 0 papers
- KRT17 (keratin 17): score 0.30; CTD; 0 papers

Disease: Pachyonychia Congenita, Jadassohn Lewandowsky Type
UMLS: C1706595
